Organism: Mus musculus
Source: Gene Ontology annotations
Aspect: biological process
Evidence codes: ISO sequence orthology; ISS sequence or structural similarity

Genes annotated directly (1):
- Synj1 (synaptojanin 1): involved in, ISS; ISO

GO term: 1-phosphatidyl-1D-myo-inositol 4,5-bisphosphate catabolic process
The chemical reactions and pathways resulting in the breakdown of 1-phosphatidyl-1D-myo-inositol 4,5-bisphosphate.
Identifier: GO:1902634
Synonyms: 1-phosphatidyl-1D-myo-inositol 4,5-bisphosphate breakdown; 1-phosphatidyl-1D-myo-inositol 4,5-bisphosphate catabolism; 1-phosphatidyl-1D-myo-inositol 4,5-bisphosphate degradation
Parent terms: is a glycerophospholipid catabolic process; is a 1-phosphatidyl-1D-myo-inositol 4,5-bisphosphate metabolic process
